PRE-084
Homo sapiens, Probes & Drugs

Targets (15):
- ALDH1A1 (aldehyde dehydrogenase 1 family member A1): biochemical pActivity 4.4
- CHRM1 (cholinergic receptor muscarinic 1): biochemical pActivity 5.28
- CYP1A2 (cytochrome P450 family 1 subfamily A member 2): biochemical pActivity 4.5
- CYP2C19 (cytochrome P450 family 2 subfamily C member 19): biochemical pActivity 5.1
- CYP2C9 (cytochrome P450 family 2 subfamily C member 9): biochemical pActivity 4.9
- CYP2D6 (cytochrome P450 family 2 subfamily D member 6 (gene/pseudogene)): biochemical pActivity 5.05
- CYP3A4 (cytochrome P450 family 3 subfamily A member 4): biochemical pActivity 5.65
- KMT2A (lysine methyltransferase 2A): biochemical pActivity 4.53
- MEN1 (menin 1): biochemical pActivity 4.53
- NFO: biochemical pActivity 5.05
- PKM (pyruvate kinase M1/2): biochemical pActivity 7.9
- PRCP (prolylcarboxypeptidase): biochemical pActivity 4.0
- SIGMAR1 (sigma receptor chaperone 1): agonist; biochemical pActivity 7.4
- SLC6A3 (solute carrier family 6 member 3): biochemical pActivity 5.27
- TMEM97 (transmembrane protein 97): biochemical pActivity 4.49
